Organism: Candida albicans SC5314
Source: Candida Genome Database phenotype annotations

Genes whose perturbation gives this phenotype (1):
- HGT13 (Hgt13p): overexpression, homozygous diploid, classical genetics, normal glucose transport PMID:40996045

Phenotype: nutrient uptake: normal
Uptake of nutrients into a cell.
